melanin biosynthetic process
Mus musculus, Gene Ontology annotations

The chemical reactions and pathways resulting in the formation of melanins, pigments largely of animal origin. High molecular weight polymers of indole quinone, they are irregular polymeric structures and are divided into three groups: allomelanins in the plant kingdom and eumelanins and phaeomelanins in the animal kingdom.

Identifier: GO:0042438
Synonyms: melanin anabolism; melanin biosynthesis; melanin formation; melanin synthesis
Parent terms: is a melanin metabolic process; is a secondary metabolite biosynthetic process; is a pigment biosynthetic process; is a phenol-containing compound biosynthetic process
Child terms with annotated genes: melanin biosynthetic process from tyrosine (4)
Aspect: biological process
Evidence codes: IBA biological aspect of ancestor; IDA direct assay; IEA electronic annotation; IMP mutant phenotype; ISO sequence orthology

Genes annotated directly (10):
- Pmel (premelanosome protein): acts upstream of or within, IMP PMID:7665913
- Oca2 (oculocutaneous albinism II): acts upstream of or within, IMP PMID:7665913; IMP PMID:9548375 | involved in, IBA
- Tyrp1 (tyrosinase-related protein 1): acts upstream of or within, IMP PMID:7665913 | involved in, IEA
- Mc1r (melanocortin 1 receptor): acts upstream of or within, IMP PMID:7665913 | involved in, IBA
- Cited1 (Cbp/p300-interacting transactivator with Glu/Asp-rich carboxy-terminal domain 1): involved in, IDA PMID:11434569
- Dct (dopachrome tautomerase): acts upstream of or within, IMP PMID:7665913 | involved in, IEA
- Trpc1 (transient receptor potential cation channel, subfamily C, member 1): involved in, ISO
- Myo5a (myosin VA): acts upstream of or within, IMP PMID:7665913
- a (nonagouti): acts upstream of or within, IMP PMID:7665913 | involved in, IDA PMID:8449404
- Tyr (tyrosinase): acts upstream of or within, IMP PMID:7665913; IMP PMID:9548375 | involved in, IBA; IEA; ISO

Further genes annotated to more specific terms (1):
- Slc45a2 (solute carrier family 45, member 2)
